Gene list: GOBP_RELAXATION_OF_SMOOTH_MUSCLE
Species: Homo sapiens
Database: MSigDB 2026.2.Hs, GO biological process
Description: relaxation of smooth muscle
Exact source: GO:0044557

Members (11):
INS SLC8A1 SOD1 RGS2 GRK2 PRKG1 NPR3 GNAI1 CARTPT MIR153-1 ABCC8
